protein localization to cilium
Danio rerio, ZFIN single-gene phenotypes, by affected structure or process

A process in which a protein is transported to, or maintained in, a location within a cilium.

Identifier: GO:0061512
Parent terms: is a protein localization to organelle
Aspect: biological process

Genes whose perturbation gives this phenotype (2):
- b9d2 (B9 domain containing 2): (disrupted) WT + MO2-b9d2 ZDB-PUB-120323-3
- ift70 (intraflagellar transport 70): (disrupted) WT + MO1-ift70 ZDB-PUB-120323-3
